Organism: Homo sapiens
Source: DSigDB
Evidence: approved drug, PubChem bioassay activity

Targets (1):
- SLC22A1 (solute carrier family 22 member 1): IC50 28.6 uM

Compound: oxprenolol
